# nucleosome organization

Organism: Mus musculus
Source: miEAA, miRPathDB GO Biological process mature

microRNAs (3):
mmu-miR-1a-3p mmu-miR-206-3p mmu-miR-222-3p
